PMC1665458 F7
Homo sapiens, Enrichr library PFOCR Pathways 2023

Study: PMC1665458
Set type: genes read from a pathway figure of a published paper
Resource: https://pfocr.wikipathways.org/

Genes (9):
ACAT1 AKR1A1 ALDOA ECHS1 ENO2 LDHA PCK2 SUCLG1 TYR
